Organism: Homo sapiens
Source: Harmonizome dataset HPO Gene-Disease Associations
Set type: phenotype
Association: gene-phenotype associations by mapping disease genes to disease phenotypes
Measurement: association by data aggregation

Genes (14):
ABCC8, DIS3L2, EIF2AK3, FAH, GCK, GPC3, INS, INSR, ITS, KCNJ11, LBR, MEN1, PAX4, SLC16A1

Gene list: abnormality of the pancreatic islet cells
An abnormality of the islet of Langerhans, i.e., of the regions of the pancreas that contain its endocrine cells. These are the alpha cells, which produce glucagon, the beta cells, which produce insulin and amylin, the delta cells, which produce somatostatin, the PP cells, which produce pancreatic polypeptide, and the epsilon cells, which produce ghrelin. (Human Phenotype Ontology, HP_0006476)
Link: http://compbio.charite.de/hpoweb/showterm?id=HP:0006476
